Disease: familial adult myoclonic epilepsy 3
Species: Drosophila melanogaster
Database: Alliance of Genome Resources disease annotations
Description: A familial adult myoclonic epilepsy characterized by onset between 10 and 40 years of age of cortical tremor, mainly affecting the hands and voice that has material basis in a heterozygous 5-bp repeat expansion in the MARCHF6 gene on chromosome 5p15.2.
Identifier: DOID:0111695
Synonyms: FAME3; familial cortical myoclonic tremor and epilepsy 3; familial cortical myoclonic tremor with epilepsy 3; FCMTE3
Parent terms: is a autosomal dominant disease; is a familial adult myoclonic epilepsy
Evidence codes: IEA electronic annotation

Associated genes (1):
- CG1317 (uncharacterized protein): implicated via orthology, IEA based on MARCHF6 (Hsa)
